GOBP_LIMBIC_SYSTEM_DEVELOPMENT
Homo sapiens, MSigDB 2026.2.Hs, GO biological process

limbic system development

Exact source: GO:0021761

Members (68):
ATP1A2, ATP2B4, BBS2, BBS4, BLOC1S6, CASP3, CDK6, CFL1, CNTNAP2, CTNNB1, DRD2, EIF2B5, EPHA5, EZH1, EZH2, FEZ1, FGF13, FGFR2, FOXB1, FXR1, FXR2, GRIN3A, GSK3B, HAP1, HTR5A,
KCNA1, KDM6B, KIF14, KIRREL3, LRP8, MDK, MFSD2A, MKKS, NCOA1, NDNF, NEFL, NEUROD1, NKX2-1, NKX2-6, NR0B1, NRP1, NRP2, OGDH, PAFAH1B1, PHLPP2, PLXNA1, PLXNA3, PPP1R9B, PRDM13, PROX1,
PTEN, RAB3GAP1, RARA, RELN, SCT, SEMA3E, SEMA6B, SLC32A1, SOX3, SRD5A1, SRD5A2, TMEM108, TSKU, TUBA1A, UQCRQ, XRN2, ZIC1, ZIC3
